microRNA set: cellular response to dexamethasone stimulus (GO:0071549)
Species: Homo sapiens
Database: miEAA, GO Annotations indirect mature

microRNAs (133):
hsa-let-7f-2-3p hsa-miR-106a-5p hsa-miR-106b-5p hsa-miR-1179 hsa-miR-1185-1-3p hsa-miR-1185-2-3p hsa-miR-1237-3p hsa-miR-124-3p hsa-miR-125b-1-3p hsa-miR-126-5p hsa-miR-1263 hsa-miR-127-5p hsa-miR-1277-5p hsa-miR-1279 hsa-miR-129-5p hsa-miR-1297 hsa-miR-130b-3p hsa-miR-133a-5p hsa-miR-137-3p hsa-miR-138-5p hsa-miR-144-3p hsa-miR-155-5p hsa-miR-16-5p hsa-miR-17-5p hsa-miR-182-5p
hsa-miR-183-5p hsa-miR-18a-5p hsa-miR-190a-3p hsa-miR-192-3p hsa-miR-196a-3p hsa-miR-19b-3p hsa-miR-204-5p hsa-miR-20a-5p hsa-miR-20b-5p hsa-miR-211-5p hsa-miR-22-3p hsa-miR-2355-3p hsa-miR-24-3p hsa-miR-26a-1-3p hsa-miR-26a-5p hsa-miR-26b-5p hsa-miR-3130-3p hsa-miR-3162-5p hsa-miR-3163 hsa-miR-3182 hsa-miR-32-5p hsa-miR-320a-3p hsa-miR-329-3p hsa-miR-330-3p hsa-miR-33b-5p
hsa-miR-3609 hsa-miR-362-3p hsa-miR-3622a-5p hsa-miR-3650 hsa-miR-369-3p hsa-miR-374a-5p hsa-miR-374b-5p hsa-miR-377-3p hsa-miR-3909 hsa-miR-3928-5p hsa-miR-3941 hsa-miR-421 hsa-miR-4256 hsa-miR-4282 hsa-miR-4423-3p hsa-miR-4433b-5p hsa-miR-4446-5p hsa-miR-4465 hsa-miR-4482-3p hsa-miR-4528 hsa-miR-4646-3p hsa-miR-4652-3p hsa-miR-466 hsa-miR-4672 hsa-miR-4699-3p
hsa-miR-4714-3p hsa-miR-4755-5p hsa-miR-4764-5p hsa-miR-4789-3p hsa-miR-4793-3p hsa-miR-4795-3p hsa-miR-4796-3p hsa-miR-496 hsa-miR-5006-3p hsa-miR-5011-5p hsa-miR-5088-3p hsa-miR-511-3p hsa-miR-5186 hsa-miR-5193 hsa-miR-519d-3p hsa-miR-520d-5p hsa-miR-524-5p hsa-miR-526b-3p hsa-miR-544a hsa-miR-548a-3p hsa-miR-548aa hsa-miR-548ah-5p hsa-miR-548ap-3p hsa-miR-548ar-3p hsa-miR-548az-3p
hsa-miR-548e-3p hsa-miR-548f-3p hsa-miR-548t-3p hsa-miR-5580-3p hsa-miR-5582-3p hsa-miR-5582-5p hsa-miR-5586-5p hsa-miR-5590-5p hsa-miR-5692b hsa-miR-5692c hsa-miR-5697 hsa-miR-590-3p hsa-miR-593-5p hsa-miR-603 hsa-miR-6131 hsa-miR-618 hsa-miR-623 hsa-miR-627-3p hsa-miR-6512-3p hsa-miR-660-3p hsa-miR-6720-5p hsa-miR-6757-5p hsa-miR-6768-5p hsa-miR-6800-3p hsa-miR-6806-3p
hsa-miR-6849-3p hsa-miR-6852-3p hsa-miR-6868-3p hsa-miR-7151-5p hsa-miR-7159-3p hsa-miR-8064 hsa-miR-8485 hsa-miR-93-5p
